GO term: methylthioalkylmalate synthase activity
Species: Arabidopsis thaliana
Database: Gene Ontology annotations
Description: Catalysis of the reaction: acetyl-CoA + an omega-(methylsulfanyl)-2-oxoalkanoate + H2O = a 2-(omega-methylsulfanyl)alkylmalate + CoA + H+.
Identifier: GO:0010177
Parent terms: is a acyltransferase activity, acyl groups converted into alkyl on transfer
Aspect: molecular function
Evidence codes: IDA direct assay; IEA electronic annotation

Genes annotated directly (2):
- IMS2 (2-isopropylmalate synthase 2): enables, IDA PMID:17369439; IEA
- MAM1 (methylthioalkylmalate synthase 1): enables, IDA PMID:14740211; IEA
